Set: absent follicular dendritic cells
Species: Mus musculus (genes given as human orthologs)
Database: Harmonizome dataset MPO Gene-Phenotype Associations
Description: absence of cells with extensive dendritic processes found in the B cell areas (primary follicles and germinal centers) of lymphoid tissue; follicular dendritic cells have Fc receptors and C3b receptors, and hold antigen in the form of immune complexes on their surfaces for long periods and can present antigen to B cells during an immune response (Mammalian Phenotype Ontology, MP_0008201)
Link: http://www.informatics.jax.org/searches/Phat.cgi?id=MP:0008201
Set type: phenotype
Association: gene-phenotype associations from phenotyping studies of knockout mice
Measurement: association by various assays depending on phenotype

Genes (8):
- CXCR5 (C-X-C motif chemokine receptor 5)
- CXCL13 (C-X-C motif chemokine ligand 13)
- LTBR (lymphotoxin beta receptor)
- TNFRSF1A (TNF receptor superfamily member 1A)
- IGHM (immunoglobulin heavy constant mu)
- TNF (tumor necrosis factor)
- MAP3K14 (mitogen-activated protein kinase kinase kinase 14)
- LTB (lymphotoxin beta)
